Gene set: GOBP_REGULATION_OF_PRESYNAPTIC_CYTOSOLIC_CALCIUM_ION_CONCENTRATION
Species: Homo sapiens
Database: MSigDB 2026.2.Hs, GO biological process
Description: regulation of presynaptic cytosolic calcium ion concentration
Exact source: GO:0099509

Members (16):
ADORA1, ATP2B3, CACNA1A, CACNA1D, CACNB2, CACNB4, CALB1, CALB2, CNR1, KCNH1, NPY, OSBPL2, P2RX1, P2RY1, SV2B, TSPOAP1
